Organism: Caenorhabditis elegans
Source: WormEnrichr library Coexpression Predicted GO Biological Process 2018
Set type: genes predicted for the term from their co-expression with genes already linked to it

Genes (200):
aat-5, abts-1, abts-3, acr-19, acr-2, acr-5, acr-6, acy-2, aex-3, amt-3, bug-1, cab-1, cal-4, camt-1, cdka-1, ceh-14, ceh-17, ceh-24, cha-1, cho-1, ckk-1, ckr-2, clip-1, cls-3, cmk-1,
cwp-5, daf-37, daf-4, daf-5, dgk-1, dkf-2, dop-1, dop-2, dop-3, dop-5, dop-6, dyn-1, eat-4, egl-10, egl-2, egl-21, egl-3, egl-36, egl-4, egl-47, egl-8, exp-1, F10E7.9, F19G12.2, F21D12.3,
F54C9.7, flp-1, flp-9, gar-1, gar-2, gbb-1, gbb-2, gcy-15, gcy-18, gcy-32, gcy-7, glc-3, glr-1, glr-3, glr-5, gnrr-4, gpa-14, gpa-2, gpa-3, gpa-7, gpcp-1, grk-2, hif-1, ida-1, irk-1,
irk-3, jnk-1, K09E9.4, K11H12.9, kcc-2, kcnl-2, kin-1, klu-2, kvs-1, lad-2, lgc-10, lgc-30, lgc-31, lgc-37, lgc-38, lgc-39, lgc-4, lgc-41, lgc-46, lgc-56, lgc-57, lgc-58, lin-14, lin-59, lite-1,
lron-14, M03C11.1, madd-4, marc-5, mca-3, mec-1, mec-14, mec-18, mec-4, mec-7, mec-9, mef-2, mgl-2, mgl-3, mod-1, nca-2, ncx-4, ncx-5, nhr-6, nlp-14, nmr-1, npr-14, npr-16, npr-17, npr-18,
npr-27, npr-28, npr-3, npr-4, nsf-1, odr-10, odr-3, olrn-1, pde-1, pde-2, pde-3, pde-4, pdfr-1, pkc-1, plc-1, ptl-1, ptp-3, qui-1, rab-3, rbf-1, rga-6, rimb-1, sbt-1, scd-2, ser-2,
ser-3, ser-4, slo-2, snet-1, snn-1, snt-3, snt-4, snt-7, sta-1, sulp-1, syd-1, tag-180, tbc-16, tbc-18, tbc-8, tom-1, tpa-1, trk-1, trp-1, trp-2, twk-17, twk-29, twk-39, twk-43, twk-7,
tyra-3, ubc-17, ubc-21, unc-10, unc-103, unc-104, unc-13, unc-14, unc-16, unc-17, unc-18, unc-2, unc-25, unc-26, unc-31, unc-32, unc-41, unc-58, unc-64, unc-7, unc-73, unc-77, unc-79, unc-80, unc-9

Gene set: response to calcium ion (GO:0051592)
